Organism: Rattus norvegicus
Source: Alliance of Genome Resources disease annotations
Evidence codes: IEA electronic annotation

Associated genes (3):
- Srsf2 (serine and arginine rich splicing factor 2): marker via orthology, IEA based on SRSF2 (Hsa)
- Rnaset2-ps1 (ribonuclease T2, pseudogene 1): marker via orthology, IEA based on RNASET2 (Hsa)
- Rnaset2 (ribonuclease T2): marker via orthology, IEA based on RNASET2 (Hsa)

Disease: pulmonary neuroendocrine tumor
Identifier: DOID:5410
Parent terms: is a lung cancer
